Organism: Mus musculus
Source: Alliance of Genome Resources curated wild-type expression
Aspect: anatomical structure

Genes expressed here (2):
- Cpne7 (copine VII): (TS28, immunohistochemistry) PMID:30863901
- Tmsb4x (thymosin, beta 4, X chromosome): (TS28, RNA in situ) PMID:24623079

Structure: molar crown
Identifier: EMAPA:37910
Parent terms: part of molar
